# regulation of monocyte differentiation (GO:0045655)

Organism: Mus musculus
Source: miEAA, GO Annotations indirect mature

microRNAs (12):
mmu-miR-128-3p, mmu-miR-129-5p, mmu-miR-17-5p, mmu-miR-181a-5p, mmu-miR-1897-5p, mmu-miR-223-3p, mmu-miR-335-3p, mmu-miR-34a-5p, mmu-miR-34b-5p, mmu-miR-425-5p, mmu-miR-5101, mmu-miR-692
